intracellular potassium ion homeostasis
Candida parapsilosis CDC317, Gene Ontology annotations

A homeostatic process involved in the maintenance of a steady state level of potassium ions within a cell.

Identifier: GO:0030007
Synonyms: cellular potassium ion homeostasis
Parent terms: is a intracellular monoatomic cation homeostasis; is a potassium ion homeostasis
Aspect: biological process
Evidence codes: IEA electronic annotation

Genes annotated directly (1):
- CPAR2_205070 (serine/threonine protein kinase): acts upstream of or within, IEA
